Organism: Homo sapiens
Source: Harmonizome dataset DisGeNET Gene-Disease Associations
Set type: disease
Association: gene-disease associations curated from genetic association studies
Measurement: genetic association by data aggregation from genome-wide association and other genetic association studies

Genes (594):
A2M, ABCA1, ABCA4, ABCB11, ABCC8, ACACA, ACAD10, ACE, ACLY, ACTB, ADGRV1, ADIPOQ, ADIPOR1, ADIPOR2, ADRB3, AGBL5, AGER, AGPAT2, AGT, AGTR1, AHI1, AHR, AHSG, AKR1C3, AKT1,
AKT1S1, AKT2, ALB, ALDH2, ALMS1, AMY1A, AMY1B, AMY1C, ANGPT1, ANGPTL3, ANGPTL4, ANGPTL8, ANTXR2, ANXA1, ANXA6, APC, APEX1, APLN, APOA2, APOA5, APOB, APOC1, APOC3, APOD, APOE,
APP, AQP1, AQP3, AQP7, AQP9, AR, ARHGEF11, ARHGEF12, ARHGEF18, ARID4B, ARL2BP, ARL3, ARL6, ASPSCR1, ASXL2, ATN1, ATP2B1, AVP, BACE2, BAX, BBS2, BCHE, BDNF, BECN1, BEST1,
BGLAP, BHLHE40, BMP2, BMPR2, BMS1, BSCL2, BTC, CA4, CAD, CALCA, CANX, CAPN10, CARTPT, CAV1, CAVIN1, CCDC8, CCL2, CCL3, CCND1, CCNG2, CD14, CD163, CD274, CD36, CD40,
CD40LG, CD59, CD63, CD68, CDC42, CDCA5, CDHR1, CDK4, CDK5R1, CDK8, CDKN1C, CEACAM1, CERKL, CETP, CFAP418, CIB2, CIP2A, CLRN1, CNBP, CNGA1, CNGB1, CNR1, COL3A1, CPT1A, CPT1B,
CRB1, CREBBP, CRIPTO3, CRP, CRX, CRYL1, CS, CTSH, CUX1, CXCL12, CXCL8, CYBB, CYP17A1, CYP19A1, CYP1A2, DBH, DBP, DCAF17, DCTN6, DDIT3, DDR1, DECR1, DHDDS, DHX38, DIO2,
DIS3L2, DLL4, DPP4, DSPP, DUSP1, DUSP12, DYNC1H1, DYRK1A, EGR1, EHHADH, EHMT1, EIF2AK4, EIF5A, ELANE, ELOVL6, ENHO, ENPP1, ERBB2, ERN1, ESR1, EYS, F2RL2, F3, FABP2, FABP3,
FABP4, FAIM2, FAM161A, FANCA, FANCC, FASN, FBN1, FCGR3B, FCN2, FFAR1, FGF11, FGF21, FGF23, FKBP5, FLT1, FOS, FOSB, FOXA2, FOXO1, FPR1, FSCN2, FST, FTMT, FTO, G6PC1,
G6PC2, GABPA, GAST, GCG, GCGR, GCHFR, GCK, GCLC, GCLM, GDF2, GDF5, GFPT1, GGPS1, GH1, GHR, GHRL, GIP, GIPR, GLA, GLB1, GLIS3, GLP1R, GLUD1, GNA13, GPR83,
GPT, GPX1, GRB10, GRK2, GSK3B, GSN, GTF3A, GUCA1B, GYS1, H6PD, HADH, HAP1, HCLS1, HDAC3, HERC2, HES1, HGSNAT, HIF1A, HK2, HLA-DRB1, HMGA2, HMGB1, HMOX1, HNF1A, HNF4A,
HPGDS, HRAS, HSD11B1, HSD17B10, HTR2B, HTR2C, IAPP, IARS1, IDE, IDH3A, IDH3B, IFI27, IFNG, IFNGR1, IFT140, IFT172, IFT88, IGF1, IGF1R, IGF2, IGFALS, IGFBP1, IGFBP2, IGFBP3, IL10,
IL12A, IL18, IL1A, IL1B, IL2RB, IL37, IL4, IL6, IMPDH1, IMPG2, INS, INSR, IRAK1, IREB2, IRS1, IRS2, ITGAM, JAG1, JAK2, JPH3, KCNH6, KCNIP1, KCNJ11, KCNJ15, KCNQ1,
KDM3A, KDM6A, KHSRP, KIAA1549, KIZ, KL, KLF11, KLF14, KLF5, KLHL7, KLK1, KRT16, LDLR, LECT2, LEP, LEPR, LIPC, LIPE, LMNA, LNPEP, LOC102723407, LOC105375355, LPIN1, LPL, LRAT,
LRP5, LTA, MAGEL2, MAK, MAPK14, MAPK8, MAPK9, MAPT, MC3R, MC4R, MELTF, MEN1, MERTK, MGAM, MGAT5, MIP, MKRN3, MLXIPL, MMP12, MNAT1, MOK, MPI, MRC1, MSTN, MT1B,
MT2A, MTCH2, MTNR1B, MTTP, MYCBP, MYLK, NDC80, NDN, NEIL1, NEK2, NFAT5, NFE2L2, NFKBIA, NIT1, NLRP3, NOS3, NOX1, NOX3, NOX4, NPAP1, NPY, NPY5R, NR0B1, NR0B2, NR1I3,
NR2E3, NR3C1, NR5A1, NRL, NT5C3A, NTN1, NTS, NUCB2, OFD1, OGT, OLFM4, OSR1, P2RX7, PAH, PAX4, PAX6, PCARE, PCNA, PCSK1, PCSK9, PDE5A, PDE6A, PDE6B, PDE6G, PDHX,
PDK4, PDX1, PEA15, PFKFB1, PICK1, PIK3CA, PIK3CB, PIK3CD, PIK3CG, PKD1, PKNOX1, PLAU, PLIN1, PLIN2, PLTP, PMM2, PMS2, PNPLA2, PNPLA3, POMC, POMGNT1, PPARA, PPARG, PPARGC1A, PPP2R2C,
PPP2R5B, PPY, PRCD, PRDX3, PRKAA1, PRKAA2, PRKAB1, PRKCA, PRKCB, PRKCD, PRKCQ, PRKCZ, PRKD2, PRL, PROK1, PROM1, PRPF3, PRPF31, PRPF4, PRPF6, PRPF8, PRPH2, PRRT2, PSIP1, PSMD9,
PTEN, PTGDS, PTH, PTK2B, PTPA, PTPN1, PTPN22, PTPN6, PTPRA, PTPRD, PYY, QRFP, RAB5B, RAG1, RALBP1, RARRES1, RARRES2, RBFOX1, RBFOX2, RBP3, RBP4, RDH12, REEP6, REN, RENBP,
RETN, RGR, RHO, RLBP1, ROCK1, ROM1, ROS1, RP1, RP2, RP9, RPE65, RPGR, RPS6KB1, RSPO1, SAG, SCAPER, SCD, SCLY, SCNN1A, SEMA4A, SERPINA6, SERPINE1, SFTPA1, SFTPA2, SFTPB,
SFTPC, SGK1, SGMS2, SH2B1, SH3BP4, SHBG, SI, SIGLEC7, SIM1, SIRT1, SIRT3, SIRT4, SLC23A2, SLC27A1, SLC2A1, SLC2A3, SLC2A4, SLC30A10, SLC30A8, SLC38A2, SLC39A14, SLC5A2, SLC7A14, SMAD3, SNAP25,
SNRNP200, SNRPN, SNX5, SNX9, SOX9, SP1, SPATA7, SPP1, SREBF1, SST, ST3GAL4, STAT1, STAT3, STEAP4, STK24, SURF1, TBC1D4, TCF3, TCF7L2, TCFL5, TEK, TET1, TFPI, TFRC, TICAM2,
TLR2, TLR4, TM7SF2, TMED7, TMED7-TICAM2, TMEM11, TMPRSS6, TNF, TNFRSF1A, TNFRSF1B, TNFSF10, TOPORS, TP53, TPD52, TPM1, TPO, TRIM63, TRIM72, TRPV1, TSC22D3, TTC8, TUB, TULP1, TWIST1, TXNIP,
UCP1, UCP2, UCP3, UGDH, UGT1A1, USH2A, VAMP8, VCAM1, VEGFA, VIM, WFS1, XBP1, ZEB1, ZFP36, ZGLP1, ZMPSTE24, ZNF408, ZNF513, ZNRD2

Set: Hyperinsulinism
Link: https://www.disgenet.org/browser/0/1/0/C0020459
